Gene class: Elevated expression in Proximal tubule cells (cell type) (part 2 of 2)
Species: Homo sapiens
Database: Human Protein Atlas

Genes, continued:
- MTARC2: (cell type enhanced, 227.7 nCPM)
- MTMR10: (cell type enhanced, 103.2 nCPM)
- MTMR9 (myotubularin related protein 9): (cell type enhanced, 27.0 nCPM)
- MUTYH: (cell type enhanced, 10.1 nCPM)
- MYO19: (cell type enhanced, 49.0 nCPM)
- MYO7B: (cell type enhanced, 102.7 nCPM)
- MYOCOS: (cell type enhanced, 39.8 nCPM)
- NAA60: (cell type enhanced, 17.7 nCPM)
- NAGLU (N-acetyl-alpha-glucosaminidase): (group enriched, 40.6 nCPM)
- NAIP: (cell type enhanced, 79.6 nCPM)
- NANOG: (cell type enhanced, 2.0 nCPM)
- NAPEPLD (N-acyl phosphatidylethanolamine phospholipase D): (cell type enhanced, 91.0 nCPM)
- NAT1: (cell type enhanced, 35.0 nCPM)
- NAT8: (cell type enhanced, 29.2 nCPM)
- NBPF19: (cell type enhanced, 24.0 nCPM)
- NCKAP5: (cell type enhanced, 820.9 nCPM)
- NCS1: (cell type enhanced, 64.5 nCPM)
- NDUFS1: (cell type enhanced, 95.8 nCPM)
- NECAP1: (cell type enhanced, 8.4 nCPM)
- NEIL2: (cell type enhanced, 6.7 nCPM)
- NEU1: (cell type enhanced, 10.0 nCPM)
- NFKBIL1: (cell type enhanced, 8.6 nCPM)
- NGEF: (cell type enhanced, 56.2 nCPM)
- NHERF4: (cell type enhanced, 77.9 nCPM)
- NHS: (cell type enhanced, 1595.4 nCPM)
- NINL: (cell type enhanced, 296.5 nCPM)
- NIPA1: (cell type enhanced, 29.0 nCPM)
- NIPSNAP1: (cell type enhanced, 49.8 nCPM)
- NKAIN4: (cell type enhanced, 45.9 nCPM)
- NKD2: (cell type enhanced, 2.3 nCPM)
- NLGN1: (cell type enhanced, 1250.4 nCPM)
- NLRP14: (cell type enhanced, 7.0 nCPM)
- NOSTRIN: (cell type enhanced, 67.1 nCPM)
- NOX4: (cell type enhanced, 978.1 nCPM)
- NOX5: (cell type enhanced, 4.3 nCPM)
- NPIPA5: (cell type enhanced, 2.4 nCPM)
- NPIPA8 (nuclear pore complex interacting protein family member A8): (cell type enhanced, 1.7 nCPM)
- NPIPB12: (group enriched, 4.2 nCPM)
- NPIPB13: (cell type enhanced, 24.0 nCPM)
- NPIPB3 (nuclear pore complex interacting protein family member B3): (cell type enhanced, 11.6 nCPM)
- NPIPB5: (group enriched, 102.7 nCPM)
- NPL: (cell type enhanced, 197.3 nCPM)
- NPR3: (cell type enhanced, 138.0 nCPM)
- NQO2: (cell type enhanced, 191.0 nCPM)
- NR1H4: (cell type enhanced, 174.9 nCPM)
- NRL: (cell type enhanced, 12.5 nCPM)
- NRP1: (cell type enhanced, 611.9 nCPM)
- NSF: (cell type enhanced, 86.0 nCPM)
- NSMF (NMDA receptor synaptonuclear signaling and neuronal migration factor): (cell type enhanced, 78.7 nCPM)
- NUGGC: (group enriched, 54.2 nCPM)
- NUP160: (cell type enhanced, 64.4 nCPM)
- NUSAP1: (cell type enhanced, 6.2 nCPM)
- NXNL2: (cell type enhanced, 32.1 nCPM)
- OCLN (occludin): (cell type enhanced, 45.1 nCPM)
- OGDHL: (cell type enhanced, 93.3 nCPM)
- OGFOD2: (cell type enhanced, 6.9 nCPM)
- OOSP1: (cell type enhanced, 4.7 nCPM)
- OOSP3: (cell type enhanced, 5.2 nCPM)
- OR2G6: (cell type enriched, 37.2 nCPM)
- OR2T10 (olfactory receptor family 2 subfamily T member 10): (cell type enriched, 26.0 nCPM)
- OR2T11 (olfactory receptor family 2 subfamily T member 11): (cell type enriched, 68.1 nCPM)
- OR2T12: (cell type enhanced, 1.3 nCPM)
- OR2T2: (cell type enriched, 11.7 nCPM)
- OR2T29: (cell type enriched, 3.0 nCPM)
- OR2T35: (group enriched, 2.1 nCPM)
- OR4F15: (group enriched, 1.5 nCPM)
- OR9Q1: (cell type enhanced, 15.0 nCPM)
- ORAI1: (cell type enhanced, 2.4 nCPM)
- ORAI3: (cell type enhanced, 4.8 nCPM)
- OSBPL10 (oxysterol binding protein like 10): (cell type enhanced, 499.2 nCPM)
- OTOGL: (cell type enhanced, 65.3 nCPM)
- OTUD1: (cell type enhanced, 6.4 nCPM)
- OTUD7A: (cell type enhanced, 114.7 nCPM)
- OXER1: (cell type enhanced, 7.5 nCPM)
- P3H2: (cell type enhanced, 1160.5 nCPM)
- P4HA2: (cell type enhanced, 198.1 nCPM)
- PABPN1: (cell type enhanced, 61.6 nCPM)
- PAH (phenylalanine hydroxylase): (cell type enhanced, 434.8 nCPM)
- PALM3: (group enriched, 34.6 nCPM)
- PANK1: (cell type enhanced, 96.4 nCPM)
- PAOX: (group enriched, 7.8 nCPM)
- PAPLN: (cell type enhanced, 223.8 nCPM)
- PAQR5: (cell type enhanced, 136.7 nCPM)
- PARN: (cell type enhanced, 102.6 nCPM)
- PARP10 (poly(ADP-ribose) polymerase family member 10): (cell type enhanced, 87.9 nCPM)
- PATJ: (cell type enhanced, 1347.0 nCPM)
- PAX2: (cell type enhanced, 296.5 nCPM)
- PAX8: (cell type enhanced, 1331.6 nCPM)
- PBLD: (cell type enhanced, 123.6 nCPM)
- PBX2: (cell type enhanced, 15.1 nCPM)
- PC: (cell type enhanced, 104.2 nCPM)
- PCDH15: (cell type enhanced, 650.3 nCPM)
- PCGF2: (cell type enhanced, 22.7 nCPM)
- PCK2: (cell type enhanced, 41.0 nCPM)
- PCLO: (cell type enhanced, 464.7 nCPM)
- PDCD6: (cell type enhanced, 45.6 nCPM)
- PDE4D: (cell type enhanced, 4114.6 nCPM)
- PDE7A: (cell type enhanced, 646.6 nCPM)
- PDE8A (phosphodiesterase 8A): (cell type enhanced, 657.0 nCPM)
- PDGFC: (cell type enhanced, 410.0 nCPM)
- PDXDC1: (cell type enhanced, 162.0 nCPM)
- PDZD2 (PDZ domain containing 2): (cell type enhanced, 1410.4 nCPM)
- PDZK1: (cell type enhanced, 390.5 nCPM)
- PECR: (cell type enhanced, 81.0 nCPM)
- PEPD: (cell type enhanced, 197.1 nCPM)
- PEX26: (cell type enhanced, 34.3 nCPM)
- PFDN5: (cell type enhanced, 34.6 nCPM)
- PFKFB2: (cell type enhanced, 173.6 nCPM)
- PGGHG: (cell type enhanced, 46.5 nCPM)
- PGPEP1: (cell type enhanced, 105.2 nCPM)
- PHRF1: (cell type enhanced, 32.1 nCPM)
- PILRB: (cell type enhanced, 85.7 nCPM)
- PIP4K2B: (cell type enhanced, 30.7 nCPM)
- PKHD1 (PKHD1 ciliary IPT domain containing fibrocystin/polyductin): (cell type enhanced, 3459.8 nCPM)
- PKLR: (group enriched, 11.3 nCPM)
- PLCG2: (cell type enhanced, 100.6 nCPM)
- PLCH2: (cell type enhanced, 27.8 nCPM)
- PLCL1: (cell type enhanced, 804.9 nCPM)
- PLCL2: (cell type enhanced, 153.1 nCPM)
- PLEKHA6: (cell type enhanced, 565.1 nCPM)
- PLEKHA7: (cell type enhanced, 879.2 nCPM)
- PLEKHM1: (cell type enhanced, 26.0 nCPM)
- PLG: (group enriched, 318.4 nCPM)
- PLGLB1: (cell type enhanced, 12.8 nCPM)
- PLIN5: (cell type enhanced, 85.7 nCPM)
- PLPPR1: (cell type enhanced, 157.9 nCPM)
- PLXNB1: (cell type enhanced, 103.2 nCPM)
- PMS2: (cell type enhanced, 37.2 nCPM)
- PNPLA1: (group enriched, 34.9 nCPM)
- PNPLA3: (cell type enhanced, 63.4 nCPM)
- POLA2: (cell type enhanced, 7.0 nCPM)
- POLN: (cell type enhanced, 19.9 nCPM)
- POLR2A (RNA polymerase II subunit A): (cell type enhanced, 48.6 nCPM)
- POLR3E: (cell type enhanced, 23.0 nCPM)
- POU3F3: (cell type enhanced, 26.3 nCPM)
- POU5F1: (cell type enhanced, 146.8 nCPM)
- PPARA: (cell type enhanced, 571.0 nCPM)
- PPFIA1: (cell type enhanced, 138.7 nCPM)
- PPFIBP1: (cell type enhanced, 625.9 nCPM)
- PPM1B: (cell type enhanced, 102.3 nCPM)
- PPP1R16B: (cell type enhanced, 305.6 nCPM)
- PPP1R21: (cell type enhanced, 358.2 nCPM)
- PPP1R3B: (cell type enhanced, 13.0 nCPM)
- PPP2R3A: (cell type enhanced, 701.8 nCPM)
- PPP2R3B: (cell type enhanced, 13.9 nCPM)
- PRAG1: (cell type enhanced, 48.4 nCPM)
- PRKACA: (cell type enhanced, 17.2 nCPM)
- PRKAG1: (cell type enhanced, 31.7 nCPM)
- PRODH2: (group enriched, 326.1 nCPM)
- PRR13: (cell type enhanced, 36.9 nCPM)
- PRR3: (cell type enhanced, 13.3 nCPM)
- PRR5 (proline rich 5): (cell type enhanced, 38.5 nCPM)
- PRSS51: (cell type enhanced, 4.5 nCPM)
- PRUNE2: (cell type enhanced, 704.1 nCPM)
- PSAT1: (cell type enhanced, 73.8 nCPM)
- PSEN2: (cell type enhanced, 4.9 nCPM)
- PTEN: (cell type enhanced, 150.2 nCPM)
- PTER: (cell type enhanced, 145.1 nCPM)
- PTGFR: (cell type enhanced, 41.9 nCPM)
- PTH1R: (cell type enhanced, 1001.2 nCPM)
- PTH2R: (group enriched, 3087.2 nCPM)
- PTPA: (cell type enhanced, 24.2 nCPM)
- PTPN20: (cell type enhanced, 83.3 nCPM)
- PTPN9: (cell type enhanced, 123.3 nCPM)
- PTPRD: (cell type enhanced, 837.9 nCPM)
- PTPRJ: (cell type enhanced, 833.2 nCPM)
- PTPRK (protein tyrosine phosphatase receptor type K): (cell type enhanced, 622.3 nCPM)
- PYCR3: (cell type enhanced, 3.1 nCPM)
- PYURF: (group enriched, 4.4 nCPM)
- QRFPR: (cell type enhanced, 6.2 nCPM)
- QRICH1: (cell type enhanced, 68.2 nCPM)
- RAB11FIP3: (cell type enriched, 1639.4 nCPM)
- RAB11FIP5: (cell type enhanced, 33.6 nCPM)
- RALYL: (cell type enhanced, 785.3 nCPM)
- RAPGEF3: (cell type enhanced, 103.1 nCPM)
- RASSF4: (cell type enhanced, 407.1 nCPM)
- RASSF7: (cell type enhanced, 37.2 nCPM)
- RBAK-RBAKDN (RBAK-RBAKDN readthrough): (group enriched, 49.5 nCPM)
- RBPMS (RNA binding protein, mRNA processing factor): (cell type enhanced, 1140.6 nCPM)
- RBSN: (cell type enhanced, 23.5 nCPM)
- RCAN1: (cell type enhanced, 60.7 nCPM)
- RCC2: (cell type enhanced, 19.8 nCPM)
- RDH13: (group enriched, 16.2 nCPM)
- REELD1: (cell type enhanced, 1.9 nCPM)
- RERG: (cell type enhanced, 508.1 nCPM)
- RFX1: (cell type enhanced, 34.5 nCPM)
- RGL1 (ral guanine nucleotide dissociation stimulator like 1): (cell type enhanced, 255.8 nCPM)
- RGL2: (cell type enhanced, 19.8 nCPM)
- RGN: (cell type enhanced, 142.6 nCPM)
- RHEX: (cell type enhanced, 1184.9 nCPM)
- RHOA: (cell type enhanced, 65.3 nCPM)
- RHOBTB1: (cell type enhanced, 991.8 nCPM)
- RHPN1: (cell type enhanced, 39.9 nCPM)
- RIGI: (cell type enhanced, 47.0 nCPM)
- RILP: (cell type enhanced, 6.6 nCPM)
- RIPOR3: (cell type enhanced, 76.0 nCPM)
- RNASE10: (cell type enhanced, 2.0 nCPM)
- RNASEH1: (cell type enhanced, 3.4 nCPM)
- RNF125: (cell type enhanced, 25.5 nCPM)
- RNF152: (cell type enhanced, 1090.7 nCPM)
- RNF183: (cell type enhanced, 30.9 nCPM)
- RNF212B: (group enriched, 490.4 nCPM)
- RNF229: (cell type enhanced, 11.5 nCPM)
- RNF43: (cell type enhanced, 27.7 nCPM)
- RPH3AL: (cell type enhanced, 58.2 nCPM)
- RPS6KA1: (cell type enhanced, 33.8 nCPM)
- RREB1: (cell type enhanced, 548.2 nCPM)
- RRN3 (RNA polymerase I transcription factor RRN3): (cell type enhanced, 29.9 nCPM)
- RTKN: (cell type enhanced, 76.5 nCPM)
- RXRB: (cell type enhanced, 15.9 nCPM)
- SACK1H: (group enriched, 7.6 nCPM)
- SALL1: (cell type enhanced, 41.5 nCPM)
- SAMD5: (cell type enhanced, 432.3 nCPM)
- SARS2: (cell type enhanced, 5.0 nCPM)
- SCAMP3: (cell type enhanced, 15.3 nCPM)
- SCAND3: (cell type enhanced, 2.4 nCPM)
- SCARF1: (cell type enhanced, 6.4 nCPM)
- SCNN1D: (cell type enhanced, 13.8 nCPM)
- SDCCAG8: (cell type enhanced, 189.3 nCPM)
- SDHA: (cell type enhanced, 55.6 nCPM)
- SEC16B: (cell type enriched, 76.8 nCPM)
- SEMA6C: (cell type enhanced, 42.8 nCPM)
- SERPINA6: (cell type enhanced, 10.1 nCPM)
- SERPINF2: (cell type enriched, 107.8 nCPM)
- SESN2: (cell type enhanced, 47.1 nCPM)
- SETBP1: (cell type enhanced, 841.3 nCPM)
- SFXN2: (cell type enhanced, 86.0 nCPM)
- SGK2: (cell type enhanced, 45.3 nCPM)
- SGK3: (cell type enhanced, 207.2 nCPM)
- SGPL1: (cell type enhanced, 43.2 nCPM)
- SGPP1: (cell type enhanced, 91.3 nCPM)
- SH3BGR: (cell type enhanced, 8.4 nCPM)
- SH3BP2: (cell type enhanced, 169.8 nCPM)
- SH3GL2: (cell type enhanced, 160.3 nCPM)
- SHANK2: (cell type enhanced, 563.9 nCPM)
- SHANK3: (cell type enhanced, 36.2 nCPM)
- SHMT1: (cell type enriched, 220.2 nCPM)
- SHROOM4: (cell type enhanced, 226.7 nCPM)
- SLC10A5 (solute carrier family 10 member 5): (cell type enhanced, 5.7 nCPM)
- SLC12A7: (cell type enhanced, 74.6 nCPM)
- SLC13A1: (group enriched, 767.4 nCPM)
- SLC13A3: (cell type enriched, 1346.5 nCPM)
- SLC16A1 (solute carrier family 16 member 1): (cell type enhanced, 30.4 nCPM)
- SLC16A12: (group enriched, 1235.4 nCPM)
- SLC16A13: (cell type enhanced, 18.8 nCPM)
- SLC16A4: (cell type enhanced, 125.7 nCPM)
- SLC16A9: (group enriched, 1103.2 nCPM)
- SLC17A1: (cell type enriched, 1149.7 nCPM)
- SLC17A3: (cell type enriched, 236.3 nCPM)
- SLC17A4 (solute carrier family 17 member 4): (cell type enhanced, 18.8 nCPM)
- SLC1A1: (cell type enhanced, 417.7 nCPM)
- SLC22A10: (group enriched, 24.0 nCPM)
- SLC22A12: (cell type enriched, 103.6 nCPM)
- SLC22A2: (cell type enhanced, 111.9 nCPM)
- SLC22A24: (cell type enriched, 76.0 nCPM)
- SLC22A5: (cell type enriched, 548.0 nCPM)
- SLC22A6: (cell type enriched, 365.4 nCPM)
- SLC22A7: (group enriched, 117.9 nCPM)
- SLC22A8: (group enriched, 148.4 nCPM)
- SLC23A1: (cell type enhanced, 13.8 nCPM)
- SLC25A26: (cell type enhanced, 77.1 nCPM)
- SLC25A32: (cell type enhanced, 25.0 nCPM)
- SLC25A42: (cell type enhanced, 182.0 nCPM)
- SLC25A48: (cell type enhanced, 177.2 nCPM)
- SLC26A1: (cell type enhanced, 6.1 nCPM)
- SLC26A6: (cell type enhanced, 51.6 nCPM)
- SLC27A2: (cell type enhanced, 233.3 nCPM)
- SLC28A1: (group enriched, 406.1 nCPM)
- SLC2A2: (cell type enhanced, 56.5 nCPM)
- SLC2A9: (cell type enriched, 1694.5 nCPM)
- SLC30A2: (cell type enhanced, 26.3 nCPM)
- SLC34A1: (cell type enriched, 181.7 nCPM)
- SLC34A3: (cell type enhanced, 23.9 nCPM)
- SLC35D2 (solute carrier family 35 member D2): (cell type enhanced, 61.9 nCPM)
- SLC36A2: (group enriched, 429.5 nCPM)
- SLC37A4: (cell type enhanced, 30.1 nCPM)
- SLC3A1: (cell type enhanced, 272.8 nCPM)
- SLC43A2: (cell type enhanced, 181.1 nCPM)
- SLC44A4: (cell type enhanced, 28.8 nCPM)
- SLC47A1: (cell type enhanced, 453.8 nCPM)
- SLC47A2: (cell type enhanced, 298.8 nCPM)
- SLC4A4: (cell type enhanced, 967.8 nCPM)
- SLC5A10: (cell type enhanced, 171.9 nCPM)
- SLC5A12: (cell type enhanced, 1239.1 nCPM)
- SLC5A2: (cell type enhanced, 140.3 nCPM)
- SLC5A8: (cell type enhanced, 59.6 nCPM)
- SLC5A9 (solute carrier family 5 member 9): (cell type enhanced, 45.5 nCPM)
- SLC66A2: (cell type enhanced, 224.1 nCPM)
- SLC6A12: (cell type enhanced, 90.7 nCPM)
- SLC6A13: (group enriched, 421.7 nCPM)
- SLC6A18: (group enriched, 8.9 nCPM)
- SLC7A13 (solute carrier family 7 member 13): (cell type enriched, 23.3 nCPM)
- SLC7A7: (cell type enhanced, 178.1 nCPM)
- SLC7A8 (solute carrier family 7 member 8): (cell type enhanced, 239.5 nCPM)
- SLC9A3 (solute carrier family 9 member A3): (group enriched, 67.4 nCPM)
- SLC9C1: (cell type enhanced, 22.4 nCPM)
- SLCO4C1: (cell type enhanced, 97.5 nCPM)
- SMCR8: (cell type enhanced, 9.1 nCPM)
- SMIM10L1: (cell type enhanced, 6.8 nCPM)
- SMIM17: (cell type enhanced, 2.1 nCPM)
- SMIM35: (cell type enhanced, 22.4 nCPM)
- SMO: (cell type enhanced, 37.8 nCPM)
- SMTNL2: (cell type enhanced, 60.1 nCPM)
- SNX14: (cell type enhanced, 111.9 nCPM)
- SNX29: (cell type enhanced, 1412.4 nCPM)
- SNX30: (cell type enhanced, 266.6 nCPM)
- SOCS5: (group enriched, 39.6 nCPM)
- SORCS1: (cell type enhanced, 1015.7 nCPM)
- SORD: (cell type enhanced, 140.0 nCPM)
- SOSTDC1: (cell type enhanced, 4.1 nCPM)
- SPICE1: (cell type enhanced, 45.5 nCPM)
- SPIN4: (cell type enhanced, 3.0 nCPM)
- SPNS1: (cell type enhanced, 21.4 nCPM)
- SPOUT1: (cell type enhanced, 7.6 nCPM)
- SPTLC3: (cell type enhanced, 128.3 nCPM)
- SRSF1 (serine and arginine rich splicing factor 1): (cell type enhanced, 7.5 nCPM)
- SRSF6 (serine and arginine rich splicing factor 6): (cell type enhanced, 57.6 nCPM)
- SSTR2: (cell type enhanced, 12.2 nCPM)
- ST7: (cell type enhanced, 355.5 nCPM)
- STARD8: (cell type enhanced, 22.3 nCPM)
- STK32B: (cell type enhanced, 177.1 nCPM)
- STPG2: (cell type enhanced, 570.6 nCPM)
- STRA6 (signaling receptor and transporter of retinol STRA6): (group enriched, 21.1 nCPM)
- STRA8 (stimulated by retinoic acid 8): (cell type enhanced, 3.2 nCPM)
- SUGCT: (cell type enhanced, 910.5 nCPM)
- SULT1C2: (cell type enhanced, 241.1 nCPM)
- SULT1C4: (cell type enhanced, 63.0 nCPM)
- SURF4: (cell type enhanced, 25.6 nCPM)
- SURF6: (cell type enhanced, 13.7 nCPM)
- SYNCRIP: (cell type enhanced, 54.1 nCPM)
- SYNE2: (cell type enhanced, 2203.1 nCPM)
- SYNJ2BP-COX16: (cell type enhanced, 2.3 nCPM)
- SYNRG: (cell type enhanced, 119.8 nCPM)
- SYT6: (cell type enhanced, 20.3 nCPM)
- TAF15: (cell type enhanced, 167.2 nCPM)
- TAF1L: (cell type enhanced, 1.6 nCPM)
- TAF4: (cell type enhanced, 54.5 nCPM)
- TAPBP: (cell type enhanced, 39.9 nCPM)
- TBC1D10A: (cell type enhanced, 54.5 nCPM)
- TBC1D19: (cell type enhanced, 273.2 nCPM)
- TBC1D9B: (cell type enhanced, 34.1 nCPM)
- TCAF1: (cell type enhanced, 39.3 nCPM)
- TCAF2: (cell type enhanced, 7.6 nCPM)
- TCF20: (cell type enhanced, 126.6 nCPM)
- TCL1B: (group enriched, 1.9 nCPM)
- TEN1: (cell type enhanced, 11.6 nCPM)
- TESK2: (cell type enhanced, 25.8 nCPM)
- TFEC: (cell type enhanced, 84.0 nCPM)
- THNSL1: (cell type enhanced, 4.9 nCPM)
- THTPA (thiamine triphosphatase): (cell type enhanced, 3.0 nCPM)
- TIGAR: (group enriched, 15.7 nCPM)
- TIGD5: (cell type enhanced, 2.5 nCPM)
- TIMM22: (cell type enhanced, 7.1 nCPM)
- TIMM23B: (cell type enhanced, 315.0 nCPM)
- TINAG: (group enriched, 472.7 nCPM)
- TLCD2: (cell type enhanced, 2.7 nCPM)
- TLN2: (cell type enhanced, 458.3 nCPM)
- TM6SF2: (cell type enhanced, 10.3 nCPM)
- TM7SF3: (cell type enhanced, 349.4 nCPM)
- TMC1: (cell type enhanced, 245.7 nCPM)
- TMEM102 (transmembrane protein 102): (cell type enhanced, 1.2 nCPM)
- TMEM106A: (cell type enhanced, 94.5 nCPM)
- TMEM132E: (cell type enhanced, 11.9 nCPM)
- TMEM150B: (cell type enhanced, 28.3 nCPM)
- TMEM174: (cell type enriched, 10.8 nCPM)
- TMEM200A: (cell type enhanced, 41.1 nCPM)
- TMEM217 (transmembrane protein 217): (cell type enhanced, 8.8 nCPM)
- TMT1A: (cell type enhanced, 72.0 nCPM)
- TNFRSF14: (cell type enhanced, 92.7 nCPM)
- TNK1: (cell type enhanced, 2.0 nCPM)
- TNKS: (cell type enhanced, 213.0 nCPM)
- TNS1 (tensin 1): (cell type enhanced, 679.9 nCPM)
- TNXB: (cell type enhanced, 5.4 nCPM)
- TONSL: (cell type enhanced, 3.3 nCPM)
- TOP3A: (cell type enhanced, 21.3 nCPM)
- TOPORS: (cell type enhanced, 32.4 nCPM)
- TPCN1: (cell type enhanced, 486.8 nCPM)
- TPCN2: (cell type enhanced, 55.2 nCPM)
- TPD52L2: (cell type enhanced, 29.0 nCPM)
- TPTEP2-CSNK1E: (cell type enhanced, 93.3 nCPM)
- TRABD2B: (cell type enhanced, 1139.1 nCPM)
- TRAPPC12: (cell type enhanced, 96.3 nCPM)
- TRHDE: (cell type enhanced, 297.5 nCPM)
- TRIM10: (cell type enhanced, 4.2 nCPM)
- TRIM15: (cell type enhanced, 6.9 nCPM)
- TRIM26: (cell type enhanced, 61.6 nCPM)
- TRIM27: (cell type enhanced, 38.2 nCPM)
- TRIM6-TRIM34: (cell type enhanced, 2.1 nCPM)
- TRIM71: (cell type enhanced, 42.9 nCPM)
- TRIM73: (cell type enhanced, 21.9 nCPM)
- TRPV1: (cell type enhanced, 24.5 nCPM)
- TRPV4: (cell type enhanced, 156.7 nCPM)
- TSPAN18: (cell type enhanced, 77.0 nCPM)
- TSPAN9: (cell type enhanced, 342.0 nCPM)
- TTC28: (cell type enhanced, 897.1 nCPM)
- TTC38: (cell type enhanced, 191.5 nCPM)
- TTC39B: (cell type enhanced, 186.1 nCPM)
- TTYH3: (cell type enhanced, 121.0 nCPM)
- TUBGCP5 (tubulin gamma complex component 5): (cell type enhanced, 34.2 nCPM)
- UGT2A3: (cell type enriched, 108.5 nCPM)
- UGT2B7: (cell type enhanced, 555.6 nCPM)
- UGT3A1: (cell type enhanced, 48.7 nCPM)
- UMAD1: (group enriched, 158.7 nCPM)
- UNC5CL: (cell type enhanced, 40.1 nCPM)
- UPB1: (cell type enhanced, 253.1 nCPM)
- UPP2: (cell type enhanced, 133.1 nCPM)
- USH1C: (cell type enhanced, 141.2 nCPM)
- USP49: (cell type enhanced, 29.5 nCPM)
- UTP14C: (group enriched, 11.3 nCPM)
- UTP4: (cell type enhanced, 76.5 nCPM)
- VARS2: (cell type enhanced, 22.5 nCPM)
- VASN: (cell type enhanced, 8.1 nCPM)
- VDR: (cell type enhanced, 113.0 nCPM)
- VPS11: (cell type enhanced, 8.5 nCPM)
- VPS52: (cell type enhanced, 20.6 nCPM)
- VPS53: (cell type enhanced, 143.5 nCPM)
- VSTM4: (cell type enhanced, 81.0 nCPM)
- VWA7: (cell type enhanced, 2.2 nCPM)
- VXN: (cell type enhanced, 15.0 nCPM)
- WASHC1: (cell type enhanced, 145.1 nCPM)
- WDFY1: (cell type enhanced, 54.0 nCPM)
- WDR27 (WD repeat domain 27): (group enriched, 106.5 nCPM)
- WDR72: (cell type enhanced, 1125.4 nCPM)
- WDR81: (cell type enhanced, 25.3 nCPM)
- WHR1: (cell type enhanced, 19.2 nCPM)
- XKR9: (cell type enhanced, 28.0 nCPM)
- XNDC1N: (cell type enhanced, 72.5 nCPM)
- XYLB: (cell type enhanced, 249.2 nCPM)
- ZBTB16: (cell type enhanced, 1550.5 nCPM)
- ZBTB22: (cell type enhanced, 2.5 nCPM)
- ZBTB4: (cell type enhanced, 40.1 nCPM)
- ZC3H11B: (group enriched, 14.2 nCPM)
- ZFAT: (cell type enhanced, 201.0 nCPM)
- ZFTRAF1: (cell type enhanced, 31.2 nCPM)
- ZHX3: (cell type enhanced, 454.9 nCPM)
- ZKSCAN7: (cell type enhanced, 7.6 nCPM)
- ZNF197: (cell type enhanced, 23.6 nCPM)
- ZNF229: (cell type enhanced, 6.9 nCPM)
- ZNF251 (zinc finger protein 251): (cell type enhanced, 79.0 nCPM)
- ZNF354A: (cell type enhanced, 23.3 nCPM)
- ZNF365: (cell type enhanced, 34.3 nCPM)
- ZNF436: (cell type enhanced, 2.6 nCPM)
- ZNF497: (cell type enhanced, 7.1 nCPM)
- ZNF500: (cell type enhanced, 18.4 nCPM)
- ZNF502: (cell type enhanced, 5.8 nCPM)
- ZNF512: (group enriched, 33.2 nCPM)
- ZNF546: (cell type enhanced, 17.1 nCPM)
- ZNF619 (zinc finger protein 619): (cell type enhanced, 2.1 nCPM)
- ZNF623: (cell type enhanced, 18.0 nCPM)
- ZNF69: (cell type enhanced, 164.0 nCPM)
- ZNF697: (cell type enhanced, 61.7 nCPM)
- ZNF707: (cell type enhanced, 7.9 nCPM)
- ZNF71: (cell type enhanced, 5.7 nCPM)
- ZNF721: (cell type enhanced, 204.0 nCPM)
- ZNF727: (group enriched, 9.9 nCPM)
- ZNF780B: (cell type enhanced, 117.4 nCPM)
- ZNF804B: (cell type enhanced, 490.5 nCPM)
- ZNF836: (cell type enhanced, 7.1 nCPM)
- ZNF844: (cell type enhanced, 31.7 nCPM)
- ZNF852: (cell type enhanced, 8.3 nCPM)
- ZSWIM4: (cell type enhanced, 17.8 nCPM)
- ZYG11A: (cell type enhanced, 108.0 nCPM)
